TE10 OESOPHAGUS TenPx29
Homo sapiens, Enrichr library CCLE Proteomics 2020

Set type: proteins with high abundance in a cell line or tissue by mass spectrometry
Resource: https://portals.broadinstitute.org/ccle

Genes (874):
ABCC1, ABCC10, ABCC5, ABI3BP, ABO, ACAN, ACIN1, ACO2, ACOT2, ACOT4, ACSF2, ACTL6A, ACTN1, ACTR6, ACTR8, ACVR1B, ADCY7, ADGRG6, ADNP, AGRN, AHCTF1, AKAP6, ALAS1, ALCAM, ALDH7A1,
ALG12, ALKBH1, ALKBH5, AMFR, AMOT, ANGEL1, ANKLE2, ANKRD12, ANO8, ANTKMT, APC, APOBEC3A, ARFRP1, ARGLU1, ARHGAP11A, ARID1A, ARID2, ARID4A, ARL10, ARL13B, ARL2, ARL6IP6, ASB7, ASCC3, ATAD2,
ATAD2B, ATAD5, ATL2, ATL3, ATP11B, ATP1B3, ATP2A2, ATP2C1, ATP6AP2, ATP9A, ATPAF2, AURKB, B3GNT7, BAD, BAK1, BANF1, BANP, BAP1, BASP1, BAZ1A, BAZ2A, BCAM, BCAP31, BCL2L2, BLM,
BNC1, BPNT2, BPTF, BRCA2, BRD1, BRD2, BRD7, BRD8, BRIX1, BRMS1L, BSCL2, BST1, BST2, C19orf47, C1orf53, C1RL, C2CD5, C6orf141, C6orf47, CA4, CABIN1, CACNA2D1, CACTIN, CASK, CASP8AP2,
CASZ1, CCDC134, CCDC144A, CCDC80, CCDC85B, CCNB2, CD109, CD276, CD9, CDC50A, CDC50B, CDC73, CDCA2, CDCA5, CDCA8, CDH1, CDH12, CDH16, CDH3, CDH6, CDH8, CDK11B, CDK5RAP2, CDKAL1, CDYL,
CEBPE, CELF1, CELSR1, CELSR3, CENPE, CENPK, CENPO, CENPQ, CENPU, CEP128, CEP131, CEP152, CEP162, CEP63, CHAF1A, CHAF1B, CHD4, CHD5, CHD6, CHD8, CHP1, CHRAC1, CIT, CLASRP, CLDN1,
CLDND1, CLPB, CLPTM1L, CLPX, CLSTN1, CMC4, CNNM2, CNST, CNTN1, CNTROB, COL17A1, COL4A5, COL5A3, COX16, CPE, CPLANE1, CPNE8, CPSF2, CR1, CRAMP1, CRELD2, CRYBG1, CRYBG2, CSNK1G2, CSTF1,
CTCF, CTDSPL, CTDSPL2, CTNNA1, CTNNA2, CTNNB1, CTNND1, CX3CL1, CYB5A, CYB5R3, CYBC1, CYP1B1, CYP4F22, CYP7B1, DAAM1, DACH2, DAG1, DAPK3, DAXX, DCBLD1, DDX23, DDX4, DDX50, DEK, DGKK,
DHCR24, DHCR7, DHRS1, DHRS4, DHRS4L1, DHRS7B, DHX8, DIDO1, DISC1, DISP1, DLG1, DLST, DMAP1, DNAH5, DNAJB11, DNAJB14, DNTTIP1, DROSHA, DSC2, DSG2, DSG3, DUSP11, DYNLL1, EBNA1BP2, ECT2,
EDC4, EFEMP1, EFR3A, EHBP1L1, EHMT1, EHMT2, ELF3, ELOVL5, EMC2, EMC3, EMC7, EMD, EP300, EP400, EPB41L1, EPHA1, EPHB3, EPHB6, EPPK1, ERG28, ERO1A, EVPL, EXD2, EXPH5, EZH1,
F11R, FAAP100, FAM110A, FAM111A, FAM111B, FAM177A1, FAM234A, FAM241A, FAM76A, FANCD2, FARS2, FASTKD3, FBLN2, FBXL2, FBXL6, FBXO11, FBXO38, FGFBP1, FGFR2, FITM2, FKBP8, FKTN, FLJ22184, FLT1, FMR1,
FNIP1, FOXK2, FRMD6, FRMPD3, FST, FUT8, FXR1, GAGE3, GATAD1, GBP6, GCC1, GCSH, GFM1, GFPT2, GJB3, GLG1, GLUD2, GNAO1, GNAS, GNB3, GNB4, GNL2, GOLGA4, GOLGA5, GOLGA8H,
GOLGB1, GOLIM4, GOPC, GPR155, GPRC5A, GPRIN1, GRHL2, GTF2I, GTF2IRD1, GTF3C1, GTF3C2, GTF3C3, GTF3C6, H1-1, H2AZ2, HCAR2, HCFC1, HCFC2, HDAC1, HDAC3, HELLS, HERPUD2, HFE, HGFAC, HIRA,
HMOX2, HNRNPA1, HNRNPUL2, HPSE, HS6ST1, HS6ST2, HSPA1L, HSPA2, HTATIP2, HUS1, HYCC1, ICE1, ICE2, ICMT, IGF1R, IGHMBP2, IL32, ILDR2, INCENP, INF2, ING2, INO80, INO80B, INO80D, INTS15,
INTS3, INVS, IPCEF1, ITGB3BP, JADE2, JAG2, JARID2, JDP2, KANSL1, KANSL2, KAT7, KCNK6, KCP, KCTD1, KCTD18, KDF1, KDM1A, KDM1B, KDM2A, KDM5B, KIAA1217, KIAA1671, KIAA2013, KIF18A, KIF20A,
KIF22, KIF23, KIF4A, KIFC1, KLF5, KLHDC7B, KLK10, KLRG2, KMT2A, KNOP1, KPNA4, KRT17, KRT3, KRTCAP3, KTN1, L1RE1, L2HGDH, L3MBTL3, LAMA3, LAMC2, LAMP3, LCK, LCLAT1, LCOR, LEMD3,
LEPROT, LGMN, LLGL1, LMF2, LMNB1, LPCAT2, LPCAT4, LRG1, LRIG3, LRP11, LSG1, LSR, LUZP1, LY6K, MACO1, MACROH2A2, MAEL, MAGEA1, MARCHF6, MARK1, MARK3, MARVELD2, MATR3, MAX, MBOAT2,
MCCC1, MCM8, MCRS1, MCUB, MED21, MED27, MEN1, MESD, MFN1, MGAT2, MICALL1, MIDEAS, MIS18BP1, MKI67, MLLT1, MMGT1, MMP11, MPRIP, MPZL2, MRPL10, MRPL13, MSL3, MST1R, MTA1, MTA3,
MTBP, MTFP1, MUC1, MXRA7, NABP2, NCAPG2, NCOR1, NDUFAF1, NDUFB10, NECTIN1, NEMP2, NEURL4, NFE2L1, NFIC, NFRKB, NIPAL1, NIPBL, NKAP, NKRF, NOL12, NOP9, NOTCH3, NPRL2, NPTN, NRDE2,
NRM, NSD1, NSD2, NSD3, NSDHL, NUBPL, NUCB1, NUDT21, NUDT22, NUDT7, NUDT8, NUMA1, NUMB, NUSAP1, OCIAD1, OCLN, OGDH, OGFOD3, OPA1, ORAI1, ORMDL1, ORMDL2, OS9, OSBPL11, OSBPL9,
OXA1L, P3H2, P4HB, PABPN1, PAF1, PALS1, PANX2, PARL, PARP2, PATZ1, PAX1, PAX9, PBRM1, PCDH20, PCDHB16, PCNX1, PCSK9, PDE4A, PER2, PERP, PGAM5, PGRMC1, PHC1, PHC3, PHF10,
PHF14, PHF2, PHF20L1, PHIP, PIAS1, PIEZO1, PIGL, PKMYT1, PKP1, PKP3, PLA2G12A, PLCH1, PLD6, PLEC, PLEKHA7, PLEKHG3, PLOD2, PLRG1, PLXNB2, PNN, POLDIP3, POLE, POLE2, POLR2D, POLR2G,
PPFIA1, PPFIA2, PPL, PPP1R13B, PPP1R3A, PPP1R9A, PPP4R3A, PRADC1, PRC1, PRDM11, PRDM2, PRELID1, PRELID3B, PRKCH, PRODH, PRORP, PRP4K, PRPF19, PRPF38A, PRPF40B, PRPF6, PRR14, PRR14L, PRSS21, PRSS57,
PSEN1, PTPN1, PTPN13, PTPN2, PTPRF, PTPRK, PTPRS, PTPRU, PTPRZ1, PUF60, PWWP2A, QPCT, RAB21, RAB23, RAB44, RABAC1, RACGAP1, RAD21, RAI1, RANBP10, RBBP5, RBFOX2, RBM14, RBM23, RBM25,
RBM39, RBMX2, RC3H2, RCC1, RCN2, RCOR1, RDH11, RDH16, RECQL5, RETREG3, RFC1, RIF1, RIOX1, RIOX2, RLF, RMDN3, RMI1, RNASE2, RNF121, RNF145, RNF185, ROMO1, RREB1, RSBN1L, RTN3,
RXYLT1, S100A2, SACK1E, SACK1F, SACK1H, SAMD8, SAPCD2, SART1, SCAF11, SCAI, SCAP, SCD, SCEL, SCFD1, SCLT1, SCO2, SCRIB, SDC1, SDC4, SDF4, SDHA, SDHAF3, SELENOO, SENP2, SERPINA2,
SERPINB13, SETD1A, SETD1B, SETD2, SETD5, SETX, SF3B1, SF3B3, SF3B5, SF3B6, SFMBT2, SFSWAP, SGMS1, SGSH, SHANK1, SHANK2, SHKBP1, SIN3A, SINHCAF, SIPA1L1, SKA2, SLC12A2, SLC12A4, SLC12A6, SLC16A2,
SLC1A6, SLC22A17, SLC25A17, SLC25A21, SLC25A36, SLC3A2, SLC41A3, SLC66A2, SLC9A1, SLC9A8, SLTM, SLX4IP, SMARCA5, SMARCB1, SMARCC1, SMARCC2, SMARCD1, SMC1A, SMC3, SMIM13, SNIP1, SNRPA, SNRPB2, SNRPD3, SNRPF,
SNTB2, SON, SOX3, SPECC1L, SPEN, SPOP, SPPL3, SPTAN1, SPTBN2, SPTLC1, SPTLC2, SRCAP, SREBF1, SREK1, SRPX2, SRSF5, SRSF6, SSRP1, STRA13, STX5, SUDS3, SULF1, SUN2, SUPT16H, SUSD6,
SUZ12, SYNE2, SYNJ2BP, TACSTD2, TAF13, TAF1C, TARDBP, TASOR2, TBC1D9, TBL1XR1, TCF20, TEAD1, TEAD3, TEAD4, TEF, TENM1, TESK2, TET2, TFAP2C, THAP11, THBS2, THEM6, THRAP3, TIAM2, TIMM23,
TIMM9, TINF2, TM7SF2, TM9SF1, TMEM109, TMEM134, TMEM163, TMEM208, TMEM223, TMEM237, TMEM242, TMEM259, TMEM45A, TMEM94, TMT1A, TMTC2, TMTC3, TMUB2, TMX1, TNIP3, TNRC6C, TOP2A, TOP3A, TOPBP1, TOR3A,
TP53, TP53BP1, TP63, TPR, TRHDE, TRIM23, TRIM27, TRIM29, TRIP11, TRIP4, TRMT2B, TRMU, TRPS1, TRPV4, TRRAP, TSPAN13, TSPO, TSPYL1, TSPYL5, TTC13, TTC19, TTC31, TTC7A, TULP4, TUSC3,
TWSG1, TXNDC15, TYSND1, UACA, UBN1, UBTF, UGT1A6, UGT8, UHRF1, ULBP2, UPK1B, USP10, USP27X, USP43, VANGL2, VAPB, VEZT, VMA21, VTCN1, VWA1, WDHD1, WDR25, WDR5, WDR76, WDR87,
WDR89, WFDC2, WWOX, WWP2, XBP1, XPNPEP3, YEATS4, YIF1A, YLPM1, YME1L1, ZBED4, ZBTB11, ZBTB35, ZBTB38, ZBTB40, ZBTB48, ZBTB9, ZC3H18, ZC3H7B, ZCRB1, ZFR, ZFX, ZMYM1, ZMYM2, ZMYND8,
ZNF106, ZNF146, ZNF185, ZNF280C, ZNF280D, ZNF282, ZNF318, ZNF326, ZNF335, ZNF33A, ZNF362, ZNF462, ZNF48, ZNF512B, ZNF532, ZNF536, ZNF562, ZNF592, ZNF638, ZNF654, ZNF687, ZNF688, ZNF692, ZNF839
